Organism: Schizosaccharomyces pombe
Source: PomBase single-locus phenotype annotations

Genes whose perturbation gives this phenotype (3):
- cdc12 (cytokinetic formin Cdc12): cdc12delta503 (partial_amino_acid_deletion, Not assayed or wild type, microscopy) PMID:30709916
- gef1 (RhoGEF for Cdc42 (Gef1)): gef1delta (deletion, microscopy) PMID:30709916
- cdc15 (F-BAR domain protein Cdc15): cdc15-delta2(IDR) (partial_amino_acid_deletion, Not assayed or wild type, microscopy) PMID:31509478

Phenotype: asymmetric actomyosin contractile ring contraction
A cell phenotype observed in the vegetative growth phase of the life cycle in which actomyosin contractile ring contraction progresses in a radially asymmetric fashion.
Identifier: FYPO:0006939
Synonyms: asymmetric actomyosin contractile ring contraction during vegetative growth; non-concentric actomyosin contractile ring contraction
Parent terms: is a abnormal actomyosin contractile ring contraction
